TG(20:4(5Z,8Z,11Z,14Z)/22:5(4Z,7Z,10Z,13Z,16Z)/20:4(5Z,8Z,11Z,14Z))
Homo sapiens, Harmonizome dataset HMDB Metabolites of Enzymes

Link: http://www.hmdb.ca/metabolites/HMDB54254
Set type: metabolite
Association: protein-metabolite associations by manual literature curation
Measurement: association by literature curation

Genes (34):
APOA1, APOA4, APOA5, APOB, APOC3, APOE, CD36, CEL, CES1, CETP, CPT1A, CPT1B, CPT2, DGAT1, DGAT2, LIPA, LIPC, LIPE, LIPF, LIPG, LPL, MGLL, MOGAT1, MOGAT2, MOGAT3,
MTTP, P4HB, PLB1, PNLIP, PNLIPRP1, PNLIPRP2, PNPLA3, PNPLA4, SLC27A1
